Organism: Drosophila melanogaster
Source: Gene Ontology annotations
Aspect: cellular component
Evidence codes: IDA direct assay

Genes annotated directly (1):
- Vps35 (Vacuolar protein sorting 35): is active in, IDA (part of neuromuscular junction) PMID:28482024

Further genes annotated to more specific terms (2):
lap Eps-15

GO term: presynaptic endocytic zone
A specialized region of the plasma membrane and underlying cytoplasm which surround the the active zone, into which synaptic vesicle membranes are recycled following exocytosis. It is especially enriched in endocytic proteins following intense activity.
Identifier: GO:0098833
Parent terms: is a cellular anatomical structure; part of presynapse
Child terms with annotated genes: presynaptic endocytic zone membrane (2)
